Cell type: Splat_375, allen brain
Species: Homo sapiens
Database: Human Reference Atlas ASCT+B tables
Located in: thalamus
Organ: allen brain
References: Siletti, Kimberly et al. 2022. "Transcriptomic diversity of cell types across the adult human brain." bioRxiv. https://doi.org/10.1101/2022.10.12.511898; https://doi.org/10.1101/2022.10.12.511898

Gene markers (3):
CBLN2, CRNDE, POU4F1
